GO term: sulfate transmembrane transporter activity
Species: Schizosaccharomyces pombe
Database: Gene Ontology annotations
Description: Enables the transfer of sulfate ions, SO4(2-), from one side of a membrane to the other.
Identifier: GO:0015116
Synonyms: sulphate transporter activity
Parent terms: is a sulfur compound transmembrane transporter activity
Child terms with annotated genes: secondary active sulfate transmembrane transporter activity (1)
Aspect: molecular function
Evidence codes: EXP inferred from experiment; IBA biological aspect of ancestor; IEA electronic annotation; ISO sequence orthology

Genes annotated directly (4):
- SPOM_SPCC320.05 (sulphate transporter): enables, IBA
- oac1 (anion transporter): enables, ISO
- sul2 (sulfate transporter): enables, EXP (part of sulfate import across plasma membrane) PMID:34279603; IBA; IEA
- sul1 (sulfate transporter): enables, EXP (part of sulfate import across plasma membrane) PMID:34279603; IBA; IEA
